Organism: Homo sapiens
Source: ChEA3 tissue library, osteoblast
Content: genes co-expressed with the factor in samples of this tissue

Co-expressed genes (299):
BCL9L, ZC3H4, BRD4, FRS3, SETD1B, SAFB, ATN1, BICRA, MARK2, MIDN, ZNF703, MLLT1, ZNF865, FBRS, CSNK1E, RANBP10, FBRSL1, REXO1, MGAT1, GRIN2D, ZBTB45, SCAF1, ZDHHC8, TSC22D4, MGRN1,
KIF7, AMPD2, SETD1A, UPF1, SRCAP, HCFC1, ENTREP3, TRPV4, WFS1, RUSF1, KMT2B, DENND4B, TAF6, PRR14, CSNK1D, SIN3B, GPSM1, ECE1, ZC3H3, RTL8C, ZC3H7B, HNRNPUL2-BSCL2, ATXN7L2, FGD1, PBX2,
ATP13A1, CHERP, RAB11B, NCOR2, CACTIN, HDAC7, CIDEB, PPP1R9B, FBXL12, KLHL17, SERPINH1P1, FKRP, MED15, CNOT12, PI4KB, TBKBP1, CPSF1, NFIC, PIP5K1C, SALL1, CDC42EP4, GLYR1, DGCR2, PRICKLE3, COL7A1,
FHIP2B, MLXIP, ARHGEF40, B3GNT8, CNN2P1, RUSC1, MAU2, MARVELD1, KMT2D, ZNF710, ZNF319, TMEM259, EFS, CD81, LYPD3, GPR153, ARID1A, TBX3, SUCLA2P1, SYVN1, POM121, CHRM2, SORBS3, CDC20P1, CTD-2545G14.7,
TBX5, NLGN2, PSG9, ZNF764, SUFU, RHOT2, TMEM94, GGA3, ZFPM1, MYPOP, CD248, AC018738.2, TFE3, CRTC1, TBX2, RERE, ZBTB7A, IRF2BPL, NYAP1, CNOT3, SOCS1, CHST14, MAB21L1, PCDH8, POM121C,
CPXM2, CREBBP, PHF2, ARHGEF1, NAXD, CTD-2410N18.5, CLPTM1, ZDHHC23, TMEM25, RPL3P2, MAGEC2, OLFM4, NADK, GRAMD1A, TAPBP, WIZ, ERBB2, PCNX3, AKAP17A, TBX4, SIX5, TAF4, ISL1, GPX1P2, STK24P1,
AGAP3, RFX1, SCAF4, FAM222B, LDB1, AHDC1, SPATA2, SELENON, DUSP7, SNX19P2, PPIL2, IL17RA, TNRC18, SSTR1, TERT, TMEM184B, FOXF1, CAPN15, HOXD13, NAALADL1, GTF2IRD1, RBPMS, SAFB2, SCN1B, BTBD2,
SOX12, RP11-461G12.2, RP11-169K16.8, MAP7D1, RPL36A-HNRNPH2, RSPO4, GLRXP3, EEF1A1P10, TESK1, MINK1, PRRC2B, AGRN, GLI2, DLG4, F10, ATP6V0CP3, RP11-1035H13.3, CTF1, MAPK7, HOXD12, REPIN1, NUMBL, WASH7P, PSG10P, PSG4,
CARM1, MLLT6, EIF4BP2, ATP5F1EP2, SLC12A9, EEF1A1P28, ID3, GRK5, RIN3, TCIM, SLC25A22, ADCY3, PGM5P4, ZFP36, YTHDF1, PRRC2A, CIC, TRHDE, GATA2, P2RY11, ATXN7L3, TAF1C, HNRNPA1P69, SLC75A1, ZC3H18,
HLA-H, BAZ2A, EIF2S2P4, CBARP, KDM6B, MTND4P12, MTA1, S1PR3, ANO4, PBX4, RP13-88F20.1, TECPR2, AP2A1, RTL10, PTPRU, TTYH3, OAF, PCGF2, CTDSP2, EEF1A1P1, PPP6R1, FOXF2, HNRNPA1P32, ZNF598, SDF4,
CRTC2, EEF1GP1, LRRC75B, SIRT3, ZNF384, TWIST2, CYB5R3, ZBTB4, RP3-509I19.1, EHD3, HOXC13, C1QTNF4, BRD1, IRX2-DT, AC004985.12, RP11-831H9.11, TNFSF12, RP4-583P15.15, PNPLA2, CAMK2N1, WNT2, GOT2P3, PRCC, HSPB1, ADGRA2,
STRN4, PARP4P2, AGPAT1, OSBPL5, TAB1, TM9SF4, DOT1L, IFITM2, ANKRD19P, BCORL1, ISL2, HOXC11, RP11-134F2.7, SAP25, RPL39P5, RAB3D, INTS15, TRIP10, RASD2, GAK, WDR6, MAML1, INO80E, DAB1

Transcription factor: PRR12 (proline rich 12)
